microRNA set: phospholipid binding
Species: Mus musculus
Database: miEAA, miRPathDB GO Molecular function mature

microRNAs (3):
mmu-miR-1905, mmu-miR-206-3p, mmu-miR-222-3p
